nuclear-transcribed mRNA catabolic process
Arabidopsis thaliana, Gene Ontology annotations

The chemical reactions and pathways resulting in the breakdown of nuclear-transcribed mRNAs in eukaryotic cells.

Identifier: GO:0000956
Synonyms: nuclear mRNA breakdown; nuclear mRNA catabolism; nuclear mRNA degradation
Parent terms: is a mRNA catabolic process
Child terms with annotated genes: nuclear-transcribed mRNA catabolic process, nonsense-mediated decay (12); nuclear-transcribed mRNA catabolic process, deadenylation-dependent decay (38); nuclear-transcribed mRNA poly(A) tail shortening (18); deadenylation-dependent decapping of nuclear-transcribed mRNA (15); nuclear-transcribed mRNA catabolic process, deadenylation-independent decay (11); nuclear-transcribed mRNA catabolic process, non-stop decay (2); nuclear-transcribed mRNA catabolic process, no-go decay (2); nuclear mRNA surveillance (9); histone mRNA catabolic process (3)
Aspect: biological process
Evidence codes: IBA biological aspect of ancestor; IDA direct assay; IEA electronic annotation; IMP mutant phenotype; NAS non-traceable author statement

Genes annotated directly (4):
- CBP20 (CAP-binding protein 20): involved in, NAS PMID:24354960; IBA
- AT4G17620 (glycine-rich protein): acts upstream of or within, IDA PMID:31449356 | involved in, IBA
- XRN4 (exoribonuclease 4): acts upstream of or within, IMP PMID:15528448 | involved in, IBA
- ABH1 (ARM repeat superfamily protein): involved in, NAS PMID:24354960

Genes annotated directly: involved in, IBA (4):
- XRN3 (5'-3' exoribonuclease 3)
- XRN2 (exoribonuclease 2)
- AT1G76630 (Tetratricopeptide repeat (TPR)-like superfamily protein)
- RRP4 (ribosomal RNA processing 4)

Genes annotated directly: involved in, IEA (8):
EMB2816, LSM1B, emb1644, LSM1A, AT4G02715, AT1G77680, AT2G45620, RRP41

Complexes and other annotated entities (1):
- Nuclear cap-binding complex: involved in, NAS PMID:24354960

Further genes annotated to more specific terms (58):
AT1G02080 AT1G06450 AT1G07705 AT1G15920 AT1G27820 AT1G27890 AT1G28260 AT1G31500 AT1G54440 AT1G60080 AT1G61470 AT1G74870 AT1G79090 AT1G80780 AT2G07110 AT2G32070 AT2G32415 AT2G39260 AT3G22270 AT3G44240 AT3G45630 AT3G46210 AT3G46960 AT3G58390 AT4G14990
AT4G30900 AT5G10960 AT5G12980 AT5G35910 AT5G37160 AT5G60170 AT5G62910 CAF1a CAF1b CER7 DCP1 DCP2 DCP5 DCP5-L ELF9 EMB2763 LBA1 LSM2 LSM3A LSM3B LSM6A LSM6B MAGO PAB5 PEL1
RRP41L RRP45a SAD1 SMG7 UPF3 VCR VCS VIP2
